Organism: Canis lupus familiaris
Source: Gene Ontology annotations
Aspect: molecular function
Evidence codes: IEA electronic annotation

Genes annotated directly (1):
- MINDY2 (MINDY lysine 48 deubiquitinase 2): enables, IEA

GO term: K11-linked polyubiquitin modification-dependent protein binding
Binding to a protein upon poly-ubiquitination formed by linkages between lysine residues at position 11 in the target protein.
Identifier: GO:0071795
Parent terms: is a polyubiquitin modification-dependent protein binding
